# canonical Wnt signaling pathway (GO:0060070)

Organism: Caenorhabditis elegans
Source: WormEnrichr library GO Biological Process GeneRIF Predicted zscore
Set type: genes predicted for the term from their co-expression with genes already linked to it

Genes (200):
C05E11.3 hmg-1.2 grdn-1 arrd-25 unc-120 ttbk-7 F46H5.4 gei-4 F53B3.5 inso-1 pros-1 mig-15 ham-2 nlr-1 let-19 mig-2 tlp-1 apl-1 set-19 ceh-20 nhr-25 EEED8.2 C33D9.6 plx-2 madd-2
efhd-1 ctn-1 ZK287.1 ldb-1 tbx-2 C52B9.8 rig-1 baz-2 pxd-1 ftt-2 ttyh-1 unc-130 lin-66 K09F5.6 T09B4.5 sto-1 coh-1 cwn-2 F58H1.5 inx-3 myrf-2 mab-20 cec-1 sax-3 F52G3.1
sup-37 F20C5.6 mig-10 hlb-1 cst-1 cdc-25.2 puf-9 lrch-1 ifa-3 C17H11.6 dpy-22 alg-1 efn-2 cey-1 lin-17 T28F4.1 dlg-1 C16H3.3 shn-1 Y49A10A.2 apb-1 B0250.12 C06B8.7 jmjd-3.1 R03H10.2
rho-1 ddr-2 spc-1 somi-1 flcn-1 F59C12.3 hmg-11 F38B6.6 F14B4.1 ttx-1 afd-1 attf-4 T02E9.5 F09C8.2 egl-30 atf-6 bet-2 mec-8 ncx-3 gldi-4 tsp-17 gogo-1 ebax-1 hbl-1 sup-26
dsh-1 C05A9.2 dgn-1 fox-1 T26C12.3 cbp-1 M03D4.4 ptrn-1 F33G12.6 W03G11.4 arrd-4 irx-1 casc-3 dpy-21 sdn-1 unc-6 W04A8.4 scd-1 mnp-1 R02D5.1 vab-3 ceh-32 unc-84 F47G4.4 unc-5
fbxc-51 lron-11 tag-278 C02B10.3 sup-12 pat-9 unc-112 ina-1 goa-1 crb-1 syd-9 syg-2 unc-70 nab-1 dct-1 ceh-27 his-24 Y71A12B.18 F13C5.2 eya-1 cwn-1 C06A6.2 F57G12.1 faxc-1 EEED8.15
exc-4 zag-1 cfz-2 toca-1 miz-1 C05D9.7 epc-1 F33E2.5 C33D9.5 chd-3 pkn-1 unc-62 kal-1 hpk-1 vab-23 W06H8.6 din-1 pha-4 let-526 igcm-3 syd-2 T24B8.3 nsy-1 ced-11 ajm-1
zig-10 F57A8.1 chd-7 pptr-1 hst-3.2 osg-1 K04B12.2 nsy-4 epn-1 lgl-1 ncam-1 nra-3 hmr-1 bed-2 hil-3 ptp-3 asd-2 daf-19 rabr-1 cnt-2 skr-21 dpy-27 zfp-1 ceh-6 F11D5.1
